Organism: Homo sapiens
Source: Harmonizome
Protein domains predicted for gene products based on sequence similarity to known domain signatures

RSF1 (Remodeling and spacing factor 1)
EXD3 (Mut7-C RNAse domain)
ICMT (Protein-S-isoprenylcysteine O-methyltransferase)
DSTN (Destrin)
CAPN6 (Calpain-6)
CFAP95 (Protein of unknown function DUF4572)
CENPI (Centromere protein I)
TMEM131L, TMEM131 (Protein of unknown function DUF3651, TMEM131)
MALSU1 (Oligomerisation domain)
RPGRIP1, RPGRIP1L (Protein of unknown function DUF3250)
LTA (Lymphotoxin-alpha)
CCKBR (Gastrin receptor)
TAF6, TAF6L (Domain of unknown function DUF1546)
DNM3 (Dynamin-3)
C9orf85 (Protein of unknown function DUF2039)
TANGO2 (Protein of unknown function DUF833)
APOM (Apolipoprotein M)
ZMYND8 (Protein of unknown function DUF3544)
KIF13A, KIF13B, KIF1A, KIF1B (Kinesin protein 1B)
EVC, EVC2 (Limbin/Ellis-van Creveld protein)
LUZP1 (Leucine zipper protein 1)
CFAP276 (Protein of unknown function DUF3695)
BEST1, BEST2, BEST3, BEST4 (Bestrophin/UPF0187)
SAE1, UBA1, UBA6, UBA7 (Ubiquitin/SUMO-activating enzyme E1)
PKD1, WSCD1, WSCD2 (Carbohydrate-binding WSC, subgroup)
RHOT1, RHOT2 (MIRO)
OLA1 (Domain of unknown function DUF933)
NT5C2, NT5DC2, NT5DC3 (Purine 5'-nucleotidase)
ACHE, BCHE (Acetylcholinesterase, tetramerisation domain)
CASP3 (Caspase-3)

Collection: InterPro Predicted Protein Domain Annotations
